regulation of double-strand break repair
Candida albicans SC5314, Gene Ontology annotations

Any process that modulates the frequency, rate or extent of double-strand break repair.

Identifier: GO:2000779
Parent terms: is a regulation of DNA repair
Regulates: regulates double-strand break repair
Aspect: biological process
Evidence codes: IBA biological aspect of ancestor

Genes annotated directly (1):
- PSY2 (Psy2p): involved in, IBA
